Organism: Arabidopsis thaliana
Source: Plant Cistrome DAP-seq (O'Malley et al. 2016) (part 1 of 2)
Assay: DAP-seq on PCR-amplified, unmethylated leaf genomic DNA
Peaks: 13110
Target rule: peak summit from 1,000 bp upstream to 200 bp downstream of the gene start

Genes with a peak near their start (4469):
CPK34, AT5G21100, AT3G27340, AT1G70360, RECQL2, MPK10, RPA2, PDE312, AT2G35920, FEI1, LFY, ROL5, NUDT7, AT1G15415, MSRB5, AT4G34910, AT4G33060, LIF2, AT3G26920, ELO3, AT5G42200, AT1G21350, AT3G04960, CRT3, CDC48C,
AT3G09630, EXL2, AT5G59080, AT1G59710, AT2G44735, Tic20-II, AT3G52130, AT3G05570, AT2G26620, AT4G00895, AT4G02940, AT3G43432, TAS1C, AGO1, HHP3, AT1G32570, AT2G27570, AT1G30755, AT1G73560, cPT1, AT4G24160, AT4G39795, AT2G31018, NF-YB2, SLG1,
PGL34, AT1G44920, OCT3, AT3G11160, AT3G07470, AT1G10980, AT5G06010, AT1G48200, AT5G63550, PME2, UGT85A5, EMB1873, AT1G32420, FMO1, CKX7, AT1G71740, BON2, AT5G61412, AT4G24320, AT3G50270, AT3G11760, AT4G10740, AT5G62200, PMSR3, AT3G19360,
PDLP7, AT1G79470, AT1G77530, NAC064, MDAR6, AT4G16748, AT1G20490, AT5G47360, KRP6, PFC1, AT3G31068, PEX5, PRF1, AT2G02570, AT3G04890, AT1G75200, AT4G39753, BETA-OHASE 1, CIPK7, AT1G52860, AT1G09820, AT5G16286, AT5G26330, AT1G48560, AT4G26542,
RRP41L, AT5G01960, MTM2, MRL7, AT1G74330, FU, PDC2, TRH1, AT1G33250, AT4G30150, AT2G45820, IDD1, AT1G09230, PSKR2, AT1G02550, AT3G51980, AT5G01595, EMB3103, PP2A-1, AT2G44640, RIN4, AT1G44125, AT2G34450, AT5G17840, PAB2,
AT3G47020, NUDT9, AT3G15055, ATE1, AT3G09980, AT1G19240, AT5G35380, AT5G65660, AT1G49140, AT5G55720, GLYR2, AT2G27270, AT1G15450, AT3G11120, AT2G46290, AAE5, NUDX25, WRKY28, AT1G74050, AT4G22720, TOM7-2, FAD5, AT5G55780, AT5G09890, emb1513,
AT4G30940, AT3G54625, AT4G22240, AAC2, AT5G63480, AT4G39590, AT1G55950, AT3G17160, AT2G17442, AT2G46780, EMB2788, AT4G24300, AT2G28990, PIN1, PRA1.B6, SIRANBP, AT5G61240, AT1G35350, AT5G03930, NF-YB11, WOX1, PSAT, AT4G21065, AT1G03365, Cpn60alpha2,
AT1G01870, CRK26, ENODL16, AT1G10000, ASA1, AT5G51195, AT5G52820, AT4G22530, EMB2758, XXT5, AT5G67411, AT1G16916, AT4G20760, SDH4, AT1G27590, AT1G78840, ABCB3, AT5G50890, AT5G63380, SKOR, AT4G33370, JMJ14, CRF1, AT4G21580, AAE14,
E2F3, AT3G46080, PYL7, CYP81F3, UBP17, PCL1, AT2G34930, AT5G52950, AT3G06320, BZO2H1, MGT5, LRX3, AT2G19010, AT5G24350, PP2A-2, IAA20, AT5G42420, EMB2421, AT1G69485, AT1G71020, AT4G35380, FRS6, AT5G48110, EMB1923, AT2G04090,
AT1G07500, AT1G34580, DREB19, AT3G49510, AT1G76740, AT3G04525, AT4G13445, AAT, RALF23, AT1G30730, RCD1, AT5G02870, AT3G26147, AT5G40190, LWD2, AT1G21990, GAMMA-TIP, UBC32, AT4G28200, UBC27, HVA22K, AT2G16710, AT2G39415, AT3G03341, AT1G78060,
GH9B6, ATBET12, AT3G56870, AT5G08090, SIGF, TUA6, AT1G27990, AT3G02080, VAMP714, AT1G70650, AT1G51645, AT1G25530, AT3G62870, EIR1, DHS1, AT4G01410, AT5G07400, AT5G21105, AT4G34690, AT1G74370, AGL75, AT1G71760, RAB18, Hop3, AT1G21680,
AT3G07480, AT2G33010, emb1379, AT5G64680, PLP3b, AT3G41761, HXK3, AT5G56480, AT4G40000, NAP12, AT3G61825, HSD6, EMB1303, ICK5, AT3G02590, ATSTE24, EIF2, AT4G12700, NTH2, AKR2, ARFD1A, AT5G08050, AT5G61865, PMSR2, AT1G57770,
AT5G62370, AT3G53440, AT1G23500, ABCI21, AT1G77540, AT3G43740, AT5G01780, HVA22H, AT5G52420, ASHR2, AK-LYS1, AT3G24750, AT2G32970, AT1G72855, NAP57, AT3G03370, PSBO2, RPSAb, AT4G03460, PSAH2, RPS15AD, AT5G30495, AT3G53580, AT4G15890, TAF12,
AT5G24000, AT5G27860, PYRB, GLIP6, AT3G55600, AT3G51210, AT4G25890, AT4G20030, AT5G57890, AT5G18730, RPI2, SNRK2.1, AT3G42660, AT5G08720, AT5G25600, UGT85A2, GPAT7, ZIP3, AT3G24506, AT5G45745, BGLU19, BI1, MED22B, AT5G62080, ACBP3,
CHX18, PGLCT, AT2G17350, AT5G25640, UGLYAH, ENODL17, AT5G35930, AT5G51420, AT3G26130, AT1G27570, WOX14, AT1G14560, AT1G12855, AT3G49820, AT1G74460, AT3G51265, YLS2, RPS2, AT5G18780, AT1G74730, LBD11, AT3G03020, KRP2, ALPHA-VPE, CRK37,
ATPQ, BBX32, mMDH1, AT1G51310, PAP23, AT1G14670, AT3G56020, OVA5, AT3G23600, HUB1, AT3G03180, CSP41A, AT3G47890, AT3G61980, GCL2, AT5G23480, VAT1, AT5G25080, LCV3, AT5G38990, AT3G61010, AT2G04235, AGL23, AT5G64090, AT1G51110,
ACDO1, AT1G79420, BSK1, AT1G32520, BAT1, Tic20-V, AT3G02420, AT5G59385, AT5G33399, AT3G58600, AT5G46730, AT3G48298, AT1G01920, AT2G01023, AT5G14700, AT3G01720, AT1G35435, AT2G42720, CSD2, AT3G62190, AT5G51530, AT5G53070, AT5G64180, AT3G29130, AT5G49138,
AT2G43460, WRKY12, AT1G31335, AT3G23940, AT1G55205, TIP, AT5G17262, AT4G32785, AT1G07901, PRS3, XTH24, AT5G27370, AIRP2, AT1G51580, XPB1, AT3G21215, AT5G22730, AT1G01810, TH1, HPY2, AT5G25570, AT2G40200, AT2G46662, COPT3, PIP1A,
AT4G14730, AT1G17860, AT1G80290, RTM2, NQR, ENODL19, TIF3B1, AT1G13820, AT5G11850, AT3G45443, AT3G09550, AT2G38240, AT5G64220, MAB1, AT1G36150, AT2G34740, AT3G58980, MAML-4, AT5G62650, AT1G19190, APE1, AT2G01021, CYP83B1, PFL, PSBR,
AT4G05095, AT3G21950, FRS9, PEX11C, AT1G34315, PHT1;7, PRX52, AT5G42440, AT3G04050, CEN2, XPO1A, AT5G28750, AT5G01760, HO3, AT1G09870, AT1G33330, FD1, AT3G11560, GPP1, AT3G19440, AT1G28700, AT5G56670, AT5G11960, RAD23B, AT1G08280,
AT3G01630, AT1G79260, AVP1, AT5G48240, HSFB3, NRPB5, TAPX, AT5G49430, ATRAD17, FRS3, AT1G71490, AT1G80325, AT2G35580, AT5G65560, AT5G52720, NOXY2, EPC1, CLE40, NEK3, AT5G22700, NCED3, AT2G46220, PIP1;5, AT1G02960, AT5G16140,
AT3G10300, SSP4, SDH1-2, AT4G38932, AT5G16070, AT5G10350, AT1G03910, EIL2, AT1G23750, AT1G73940, AT2G21195, emb1441, GSA1, SAUR21, AT3G19990, AT1G08592, AT4G32250, AT4G13965, AT2G13422, PUP16, PAC, NUDT21, AT1G69070, DXPS1, GMII,
AT1G37000, AT5G47030, PIPK10, AT3G59890, AT4G38820, PMM, AT1G26300, AT2G21720, AT3G45310, AT3G09380, HSFA1D, LHB1B1, AT3G07910, AtCDC48C, AT1G18560, AT4G38560, RPL23AA, AT5G55855, CAK4, EMB2752, CCS, AT5G22150, AT5G40670, NAC066, AT2G23940,
YKT61, PERK3, AT5G41270, WOX10, ATP-PRT1, PPa6, AT2G23070, AT1G64142, MBF1A, FC1, STY2, CHX19, ORS1, RHD1, AGL43, AT2G37362, CYP71A27, PFN2, RSW3, VPS2.3, AT3G50540, DIN4, HDA08, AT5G06570, ATVPS33,
AT4G16900, AT3G61680, AT1G04320, AT5G38212, FHIT, AT3G55580, AT1G44414, AT1G14450, AT2G15110, AT4G08630, LEA18, Pol{lambda}, AT5G03660, NAC102, ABCG32, LTPG1, SAUR27, AT1G79075, AT4G14390, AT2G02061, AT5G45580, AT2G16510, AT1G77890, VLN2, ERF14,
LBD4, AT5G45472, KAT3, RAP2.11, PSF1, AT5G66390, ASPGA1, EMB2816, AT5G16330, AT1G28720, MRB1, LRL3, AT3G45040, AT1G62730, AT3G03890, ASA2, AT1G64830, AT5G03350, AT2G19790, AT1G69460, AT1G53325, GDPD5, AT2G20590, CKS, DI21,
AT3G03130, AT2G23390, AT5G25800, AT5G02815, TAFII21, TPR16, AT1G13380, WPP3, AT1G29952, AT4G02370, AT2G17705, CSLE1, AT3G50140, MEF29, AT3G01316, AMT1;1, AT1G30930, AT3G58470, BPA1, AT5G66260, AT3G08630, CAX4, p24delta5, AT1G14770, PLL1,
AT5G01880, AT5G09240, IAR4, AT1G19680, AT2G23100, AT1G60420, NF-YC4, ERF9, PEX19-2, AT3G25150, AT3G01170, AT3G06160, AT5G65900, PP2-B10, AT4G18680, AT1G29320, ERL1, NDPK2, AT3G07340, AT5G11650, AT4G25070, ATNTH1, CRK3, AT5G42560, AT3G57010,
SPP, AT1G01930, AT1G80550, KEA1, AT3G49320, ZF14, AT4G31340, AT5G02060, PID2, MTO2, AT5G49500, FLA13, AT5G55040, SAMBA, AT2G32415, HMA5, AT3G62360, AT1G49520, AT1G67792, AT5G65340, AT5G13470, RRP4, AT1G10020, PRMT3, MPK2,
SCO2, AT1G14686, AT3G43150, AT1G34150, Cand6, AT1G79540, AT1G74448, AT1G18530, AT5G19110, AT2G34590, AT2G37820, SIR, AT3G09570, AT1G20480, ATRPAC42, AT3G01311, AT3G24510, AT5G12220, AT2G17850, AT2G33793, AT5G06220, AT1G62422, AT2G21190, AT3G04490, AT4G00040,
AT2G20920, EMB2261, AT2G35765, AT3G02290, PUB49, RPS5A, LGT5, AT3G32940, SSL1, AT2G45920, AT2G20250, AT1G55880, NAS1, AT1G17665, AT5G50830, MKP2, AT3G25715, AT1G16040, AT1G18910, TPK2, AT3G07440, PNM1, AT3G61660, AT5G57785, AT1G26100,
AT5G51380, ABCI11, AT3G21900, AT2G23120, AT5G61530, DRT100, ERS1, AT5G26680, AT1G66890, MOP10, ADT2, APR2, AT5G16410, ECT11, PSRP5, AT5G20290, PAB4, AT4G32110, TIP3;1, TAF11b, CIPK17, AGP16, AT1G20420, AT4G27590, AT4G18860,
AT3G15111, ARR6, AT2G17360, AT3G55960, AT1G27060, AT1G71730, AT5G24155, ATZW10, AT3G18215, SOUL-1, AT4G19900, XND1, FUS5, AT4G14805, LSU3, AT2G14860, AT5G11230, AT1G20220, LIL3:2, AT1G04770, AT5G20740, AT4G12220, CSI1, AT5G45700, AT1G08315,
AT4G24880, AT5G59480, UMAMIT1, AT3G25805, AT3G02760, ADT6, E2F1, ABCB1, AT4G29000, AT3G63390, AT3G05937, AT4G31420, AT3G27610, SIRB, GT2, AT3G13277, AT1G48950, AT3G09735, NAC032, AT3G56540, EMB2771, AT4G31310, AT5G61495, AT1G19960, AT4G01516,
nMAT1, AT1G72270, AT1G66620, AT1G26730, AT2G38100, AT5G57410, AT3G13840, AT3G14480, TET14, RRF, GLT1, AT1G03760, AT1G18830, AT2G29770, AT4G31441, AT4G08691, AT3G13175, AT3G46730, AT5G60590, AT1G77885, AT4G15730, IAGLU, AT1G03560, PRXIIF, FKBP15-2,
ATL43, AT4G31875, AT3G05700, AT2G46900, AT1G02180, AT1G19230, RABH1a, AT3G01160, MED6, PTAC9, AT2G36130, GulLO4, PHT3;1, AT1G48210, AT5G22160, TTN5, AT5G65207, AT3G02900, AT1G64107, AT4G30390, AT1G76140, AT3G49490, EMB2219, AT2G39520, AT2G16340,
AT3G55485, AT5G58990, SK13, AT1G09483, AT5G54970, AT1G08340, UGT71B1, UTR1, AT4G21820, GH9B5, AT2G01480, NTRA, MIRO2, UNE18, 3BETAHSD/D2, NBP35, DBE1, PETE1, AT2G42310, AT2G41040, AT1G54950, AT1G09660, LPA66, AT1G23220, DRT112,
AT1G08210, VIP3, ASP1, AT4G06701, TSK, AT5G14970, AT1G11940, PDIL1-4, AT3G15290, AT3G29310, AT4G02465, RHD4, AT5G25750, PLL3, AT1G80060, AT5G53260, AT5G20660, MSRA5, RMF, AT2G02370, EDR2, CYP97B3, CAK1AT, MBAC1, AT4G35810,
PRIN2, ACT11, EMB1789, AT2G34400, AT1G53163, AT5G15060, MPPBETA, AT3G25060, AT2G23321, AT4G39570, COL3, AT4G31810, AT5G20060, STP4, AT1G02305, AT1G14780, AT4G27870, AT4G25740, AT5G40970, AT2G41810, AT4G12230, AT5G44540, AT2G47390, AT2G20440, AT5G60030,
AT1G71350, UMAMIT35, AT4G09160, AT4G20080, NPX1, EDA3, AT4G27810, AT3G28193, TET12, AT2G45990, AT4G34360, AT1G32780, GSTU7, LFR, AGL26, BZO2H3, AT4G34320, AT3G04854, AT2G15630, AT3G28958, UCC3, AT5G56070, AT3G41762, AT5G27650, AT5G55610,
AT5G04710, AT3G04732, ERL2, AT3G10680, AT3G55160, AT2G18740, MES9, STL2P, CNX5, MBD4, AT3G60340, AMT1;3, PABN1, SBP1, AT4G27875, RABH1c, AT4G04980, UGT76E11, AT2G03822, AT3G30845, ACI1, AT2G08986, AT2G37840, AT1G72170, 3xHMG-box1,
STN8, AT3G54630, SQE2, TIP2, AT1G55890, SYP122, AT4G21780, PRHA, AT1G54890, AT5G63010, AT1G08390, AT4G16710, AT2G44870, AT3G25270, SQE6, AT3G11825, AT5G55070, AT5G20110, AT5G28090, AT1G36020, PAD3, AT5G08420, AT5G60548, AT4G28005, AT3G18230,
AT1G53330, AT1G57630, SAD2, AT4G36750, SNRK2.4, MDAR1, AT5G18180, AT2G01010, PLDP2, AT2G42990, LBD20, AT5G04790, AT5G08415, MEI1, AT1G52910, AT2G22060, AT4G27652, AT3G42786, AT3G51270, GS1, AT1G45160, TRX1, SDR5, AT5G04610, XRCC3,
AT4G31530, AT2G37730, ZIP2, AT3G30235, DHNAT2, AT5G61370, AT4G12600, LCBK1, EDA10, AT4G02405, MYBC1, AT2G42230, CKA3, PAL2, AT4G15242, AT2G26160, AT3G07120, PLA2-ALPHA, AT5G22140, AlaAT1, AT3G11470, AT1G21520, PPAN, UGE2, AT1G30260,
AT3G55680, AT3G12870, STY8, AT5G07225, AT1G33360, SKIP5, CPNIFS, AT3G56670, AT1G06880, AOX2, HMGB2, UNE11, AT1G65950, AT1G14345, AGP20, AT2G40760, AT5G53080, AT4G24100, AT3G44704, AT1G75335, HCC1, AT4G37380, AT4G38552, AT5G63960, AT5G52070,
AT3G10986, AT5G52815, bZIP42, AT5G13350, AT5G12010, AT4G11270, COL5, AT1G01760, RPL3B, AT3G21755, MCM8, SKU5, CNGC18, AT1G74770, PRP40C, PP2-A1, ATPC2, AT4G34750, AT3G50430, NHL2, MAPR2, RPE, MSRB3, GPAT4, LOX1,
NAC050, AT3G49060, LPPbeta, AT5G63340, PRF3, AT3G52730, AT5G44230, AT1G23950, HSA32, AT5G65180, EMB93, FRL2, AT5G13610, RABA1c, AT5G08780, AT1G49170, TED7, AT1G14810, AT5G06810, AT5G49110, BT1, AT4G39404, KUF1, ZPR3, AT3G62710,
AT1G78780, LON3, XRCC2, AT4G14820, AT4G22592, AT1G11640, AT3G42150, TMN1, AT1G63980, AT3G49330, MYC3, DL1E, AT3G11810, AT3G02740, GLDP2, AT3G08870, ECR1, UBC20, AT3G60320, AT2G45530, AT2G17030, BARD1, AT3G18190, XXT3, AT1G31840,
AT3G48600, ABCI7, AT4G29560, AT1G09995, AT3G27230, AT3G57785, SULA, CFM2, AT5G19950, AT1G14205, AT1G21770, GEK1, MBF1C, TAF15b, PUM20, AT1G23390, AT5G07230, AGL93, AT1G71370, AT1G49680, AT1G17090, CER4, NAGS2, UGP2, DIM1A,
AT1G05805, AGP23, IRX3, AT5G59960, AT1G16290, AT2G39910, AT4G30680, FOLT1, E1 ALPHA, FBA4, AT2G02835, AT2G17020, AT5G17560, SR34b, PSAT1, AT4G10940, IPK2BETA, LHCB4.2, AT1G55090, LTI30, ARP5, AT1G56270, AT2G07521, AT5G20890, AT3G26610,
TAP38, AT5G26840, IAA5, AT5G07950, AT5G67010, AT2G41905, AT1G05060, RABA2D, RIC7, AT4G26310, AT1G52320, AT4G19980, AT5G37460, EMB2654, PAM68, AT1G47310, SUC9, AT2G25560, AT3G51870, IQD23, IREG1, SYNC1, UDG4, ENGase85B, AtS40-3,
HB20, AT1G68568, AT1G15825, IPK2a, AT3G13700, AT2G46060, AT5G41750, AT3G13580, emb2735, AT3G02430, AT5G09655, EMF2, AT4G33940, AT5G63620, TAF4B, AT5G02570, AT4G10030, NOF1, AT2G21780, TOM5, AT5G03460, AT4G14226, TPPG, AT5G19050, AT4G24175,
ARF1, AT3G61080, AT4G26880, AT3G01620, AT2G35075, AT4G28010, AT3G05620, AT5G46940, UGP1, TIM9, AT5G04050, AT1G75210, SRO3, AT5G03345, AT5G44310, AT3G51930, ABCG14, AT1G78760, AT4G21660, AT1G32280, AT5G06280, AT5G60963, AT1G35220, ZIP12, AT1G53220,
AT1G50380, AT5G61620, AT1G72500, PTAC13, AT4G03630, SAG21, GDU5, AT2G20210, AT5G39940, DAU2, AT5G11720, AT1G33110, RMI1, GUN4, WRKY38, AT5G60460, AT2G32788, SLP1, AT1G26660, DAA1, AT1G12180, AT5G58840, AT2G36210, AT2G18400, AT4G35320,
AT3G26990, AT3G01313, AT2G36950, AT4G36660, AT4G07786, AT1G64185, AT5G45920, HRD, CAX2, SKdZeta, TIM44-1, AT5G18330, AT1G71530, AT4G36520, AT2G34530, AT5G17280, GTR2, AT1G18410, AT2G45460, PATL1, AT5G56075, PIFI, AT3G07450, AT4G29700, AT4G29550,
AT1G71850, ZFP10, AtCaN2, AT3G55720, AT2G47330, AT3G54100, TAP46, AT3G12502, EXPA9, SAB, PPa3, CYP707A3, AT2G43140, ZFP8, RAS1, GLYI4, COP9, AT4G00590, AT2G20670, La2, AT1G06360, AT3G44070, AT5G58160, DRB3, AT3G60270,
AT1G64680, AT2G35390, scpl42, AT4G03100, AT5G04170, AT1G51405, AT1G04425, PHOT2, AT5G03380, AT1G77570, AT1G08710, AT1G03940, AT3G48620, LARP6a, TOM20-2, AT1G53290, ENO1, ZTL, AT1G70220, RABA4B, AT5G18220, AT1G63420, AT2G25800, PNC1, AT2G27290,
AT1G78990, AT2G39160, VPS45, AT1G09490, AT4G23520, RLP16, AT5G54300, U2B'', AT1G67450, AT3G22070, AT2G04100, AT3G62000, AT1G65080, AT3G52320, AT2G45520, AT5G63500, AT1G15930, AT5G17410, bHLH38, AT1G29660, PM-ANT, AT5G25550, AT3G15780, NTRC, PCR1,
AT3G18310, GILP, AT5G56940, AT5G08540, AT1G73820, AT2G35540, UBC9, AT2G13440, UGE5, NRAMP3, MURE, AT2G22201, AT2G31981, AT1G66820, AT4G01240, AT5G09830, AT1G24600, AT5G44760, AT1G16430, CRT1a, AT2G40050, P40, Phox4, AT5G14230, TOPII,
AT5G61660, AT3G13224, CBL, TIM, NUDX1, AT3G02200, SUVH6, AT3G50825, AT1G47497, PAPS3, AT3G51570, CSP3, NTL8, WTF1, AT5G18190, AT1G55240, GLDH, AT1G33100, SWI3B, AT2G28790, AT5G18540, GATA3, RBL6, AT4G26950, AT5G39570,
AT1G01250, AT1G50510, MAPKKK17, AT5G26990, AT5G55131, HXK2, UMAMIT44, NINJA, ATG8G, AT4G25900, ACBP4, AT2G31585, AT3G48830, AT3G01705, AT3G61930, AT5G07090, DFO, MCM5, XTH13, FNR1, RH1, TOM40, PRMT10, CPSF73-II, AT1G07310,
LBD27, AT2G22030, AGL98, LCR55, AT3G48810, AT1G75260, AT4G39700, AT2G44130, AT1G74240, TLP8, GSK1, AT5G22355, RPH1, AT5G11580, ALKBH2, AT4G34540, AT4G08867, AT1G21327, BON3, AT3G24670, AT5G66080, AT2G14255, AT5G23610, AT3G18410, AT5G15510,
CGL1, OSM34, VFB1, CLPB3, ROS3, AT3G56600, AT5G07140, AT5G44220, AT4G25780, LPA1, MYB7, AT4G25770, AT1G54700, RDUF2, GAMMA CAL1, AT4G00085, AT1G28140, AT3G50030, AT1G76520, AT4G06490, AT3G50790, AT2G42020, AT5G02740, AT1G13040, AT5G42280,
AT5G16300, YLMG1-1, AT5G14850, AT5G11840, AT1G19600, AT3G13500, DRT102, AT2G47895, PARG2, HRS1, ORP2B, AT3G27120, AT5G47090, AT5G05450, UBC37, AT1G80320, PIF3, AT1G53633, SEF, PUM13, AT5G53850, AT1G47380, AT3G58250, AT2G40450, EXO70H4,
LUL4, GSTF3, AT5G64160, AT5G53750, AT1G23410, AT5G17630, BETA-UP, AT2G36670, OMR1, AT3G61240, SUC5, AT2G40010, AT1G05080, AT3G45050, ETFBETA, UNE10, AT4G00342, AT1G74060, AT4G30097, AT1G79070, AT1G63300, AT5G38360, MRH2, AT2G05812, AT3G03000,
OTP43, AT1G77680, RLP14, AT5G63520, SPL2, SNF7.1, AT1G72110, AT3G32896, AT2G45630, UBP2, ATI1, PTAC3, ABCB20, GDI, ELF8, AT1G61750, SYP43, MYB42, AT4G28780, AT3G58450, APC8, AT5G43590, AT4G13490, AT5G38730, AT1G55030,
AT1G79870, AT1G77010, ROPGEF12, SULTR4;2, CXE13, AT4G12370, AT5G03870, AT1G23660, AT3G62200, AT5G09975, WHY3, MLO12, AT5G20430, TRN2, AT1G03022, NRPD2A, AT1G20515, MOS4, RUS5, KEA4, AT1G01970, AT3G63400, AT5G38980, AT1G76250, AT1G19460,
AT2G14045, AT2G44860, AT5G01910, CYP71A19, AT5G66240, AT2G39540, AT5G66710, AT2G42770, PRF5, AT4G21720, UGT71C3, CRSH, EMB2730, RTFL15, PSD1, AT4G17070, HSP1, AT4G21310, AT5G03090, AT2G30985, MEMB11, TRFL7, AGY1, AT5G19570, LCR50,
AT3G22440, AT4G15450, GAPCP-1, AT3G29075, NS1, AT1G14260, AT5G59530, AT5G33393, AT3G11450, APG10, AT2G19630, MYB120, RHA3A, AT3G22670, TI2, Cand7, AT3G63020, AT4G07820, AT5G39000, BPM5, AT5G59070, RLP50, AT2G16760, AT2G39630, EC1.5,
AT2G39020, CNX3, AT5G55350, AT4G01995, AT4G02820, AT3G14260, AT5G08770, AT1G30757, TOM22-V, AT4G05370, AT2G46308, AT5G40270, DRS1, PRA1.B1, AT5G53895, AT2G48130, AT1G48220, AT2G33550, AT1G64620, AT3G14390, AT2G21237, ROD1, AT4G23950, AT3G26580, AT1G08800,
AT4G09840, SLAH2, AT3G42560, HBT, AT3G19895, AT2G40765, AT1G19470, AT5G55210, SMT1, AT3G03160, AT5G21005, AT4G28564, UBQ10, AT3G57790, AT2G41800, AAP3, AT1G18940, AT3G13226, AT5G02615, AT5G40720, WPP2, AT3G02650, AT5G24980, AT4G01865, AT2G29430,
AT1G27480, AT4G22290, AT2G45860, AT5G57290, AT1G27700, AT5G40750, AT5G48710, CYP71B9, HAG1, AT4G39050, MIR172b, AT3G01850, AT4G25580, AT4G18465, AT5G59650, MSH7, ABF4, ECT2, AT3G53830, HK5, AT1G29290, AT5G28040, AT3G56750, AT3G06142, SD3,
BAM7, AT2G42240, AGP1, MPK4, emb2742, ARO4, AT2G46493, AT1G16310, ADS2, AT5G66840, AT3G05230, AT4G35725, AT4G27510, AT2G33180, AT1G15230, AT3G05250, AT2G02400, CID13, AT1G25275, BPS3, AT2G43550, AT1G15250, AT1G01270, HB-7, AT2G19300,
BBX30, AT5G44330, AT1G19490, AT5G57070, CIPK15, AT5G24970, AT2G32170, AT5G09380, AT1G74280, COV1, AT1G08900, ABCG31, ATTPPA, AT5G05510, AT4G19150, MTP11, AT4G33467, AT2G36510, RPL27AB, AT3G02065, AT5G60840, ERF71, CDT1A, AT3G44400, AT1G29950,
PHT3;3, MAC5A, AT5G05550, AT1G50730, AT1G13370, AT5G51900, HTR11, EXO84B, AT5G47690, PKS2, DREB2B, AT5G47160, BBX10, AT1G02540, AT4G26990, AT1G11930, AUG4, AT1G55820, AT3G53690, AT5G35370, PUB17, AT3G63380, SARA1A, PHR1, AT1G14340,
AT1G74270, SDN2, AT1G18680, AT2G03410, AT3G24068, CSR1, AT1G79520, PRA1.E, AT3G59300, PDS1, AT2G33006, CTF18, ARPC1A, CLPS3, AT1G20370, AT5G42635, UCC2, AT2G27720, AT2G36340, ABCG4, AT4G13630, AT1G02710, AT2G47530, IQD24, AT3G12470,
XCT, SIEL, AT5G55270, GH9B1, AT3G22490, AT5G17350, AT1G06900, SKS1, FADA, AT2G37240, AT3G21610, AT5G26100, AT5G27410, AT5G43420, AT3G04350, AT1G54930, AT2G39100, PAA2, AT2G03250, AT1G15810, AT2G41130, DTX35, AGL96, FTRA2, AT5G18320,
AT5G45469, G6PD2, GH3.9, ACLA-3, CAND1, MEE31, ELP2, AT3G49560, AT1G76880, AT5G06110, FAP2, AT5G49560, AT3G12260, AT3G58110, AT4G01860, MS5, AT5G50860, AT1G67785, AT1G29160, AT1G65030, SRO1, AT3G47380, AT2G39690, WRKY26, AT5G10340,
TIR1, AT5G58680, AT1G19020, AT4G08960, ARAD1, NAF1, AT4G35910, AT3G01210, PFK5, TOZ, AT3G08640, ABO5, AT1G06380, VAR3, ECP63, AT5G64320, AT2G15610, AT1G73655, CLE17, ARI9, CSLD6, AT5G65260, AT1G09730, MIR844, AT5G10745,
AT4G11790, IMD3, MSL6, SEC15B, AT5G01670, AT3G13740, AT3G56580, AT1G06020, UCP3, AT1G56140, AT2G17670, AT1G70380, NUDX26, AT3G13882, AT5G04800, CPK16, AT1G70420, AT2G28600, AT3G05741, AT2G48060, AT3G26010, AT1G21160, AT3G15251, AT3G61545, PME3,
CLC-F, AT2G18900, RHA3B, AT1G09010, WEE1, AT5G01940, U11/U12-31K, AT1G76720, AT2G43030, AT5G63080, AT5G10710, AT5G05520, AT1G15710, HKL3, SMP2, AT1G02330, CCR4, AT1G49150, ERF10, PFK6, AT4G01990, AT1G06730, AT3G21000, AT2G16800, PBC2,
CSLB01, AAE7, AT5G50915, AT5G58480, AT3G52960, AT5G41980, FHY1, CIB22, AT4G20006, AT3G04500, AT2G23110, AT3G41768, AT1G50980, AT1G65020, PDIL5-1, AT1G02410, AT5G08650, AT4G14120, AT4G39930, NF-YC7, AT1G20110, AT5G02730, AT5G14540, AT4G05030, AT5G02960,
SDH2-1, ENODL7, AT2G06002, AT2G42670, AT1G78040, AT2G43770, NUDX19, AT5G66658, AT2G01020, JAZ8, AT2G47680, AT2G41231, ORG1, AT1G52510, PDIL1-5, AT1G78620, AT4G23500, MYB51, AT2G25720, HGPT, NFD6, PDF1A, AT4G31010, BAM6, AT1G31730,
FLA17, SKIP6, RAB1C, AT3G57570, CLH1, AT1G79290, AT4G02760, AT5G58980, EMB1241, ITPK1, AT4G09587, AT1G03890, AT3G04600, AT4G04925, RALFL25, AT2G44260, ASE2, AT2G20270, AT5G19290, ZEU1, MSH4, SIP2, AT3G53630, AT1G02620, AT1G73180,
ARP4, CNI1, ATG10, GAF1, AT4G14240, AT2G01810, CRD1, CPISCA, AT1G71691, XTH8, ERG28, AT5G39640, AT3G07570, AT1G12030, AT2G17860, AT5G23250, AT5G05190, PDE247, AT5G18210, AACT1, UPL1, AT1G76965, AT1G76954, AT3G08790, AT2G31090,
AT2G16365, AT4G31080, AT3G13845, AT5G42120, AT1G01910, PP2CG1, AT1G35210, AT4G23420, AT3G59640, AT5G41612, ELF6, AT1G73550, AT4G39530, AT2G35410, SULTR3;1, BGLU3, SRO2, AT5G24460, AT4G33230, AT2G18750, AT1G24310, AT4G14385, AT4G14900, AT2G16240, AT5G39560,
RS31a, AT5G19025, AT4G11160, AT2G30320, ATCHX8, AT2G16190, ELF9, NDP1, EPS1, AT1G33850, AT2G48100, GLR1.4, AT1G25520, AT1G71900, AT3G02645, AT1G15125, MKK5, FTRA1, AT1G09580, AT1G32172, AT5G65445, AT1G34040, SKS6, ATRER1C1, AT1G18430,
AT3G62370, NFU4, AT5G45200, MAPR4, AT1G11380, AT4G38825, AT3G26360, AT4G14920, AT5G24480, AT3G09670, AT3G01960, PGP1, AT3G27420, AT4G02120, RBL10, PDE320, AT3G47030, ATSERAT3;1, AT1G70150, OTP87, AT1G64450, AT3G28330, AT5G41940, AT3G47540, AGP9,
Z-ISO, WIP3, RECA1, AT1G01570, AT1G44770, AT3G19520, P5CS1, AT5G38680, TSPO, AT4G13500, AT3G30456, SCL28, AT2G37310, AT4G25386, GG1, emb2734, AT5G40660, AT5G65550, TIM23-2, AT1G53785, AT3G06950, AT4G16915, AT3G09410, AT5G38720, AT4G37130,
AT5G64730, AT3G60380, TSA1, AT3G62528, EIP9, EIL3, AT3G47830, AT3G01820, CYP86A7, AT4G31350, GSTU13, AT3G09060, AT5G57460, AT5G22280, PAD2, ASL9, AT1G23201, AT4G38040, AT3G57210, AT1G60230, AT5G58020, EIF4B1, AT3G07460, AT1G33415, FRO3

Regulon: AT2G33710 binding targets
Family: AP2EREBP
Product: Integrase-type DNA-binding superfamily protein
GEO sample: GSM1925040
